Organism: Homo sapiens
Source: miEAA, miRPathDB GO Biological process mature

microRNAs (21):
hsa-miR-301a-5p, hsa-miR-7110-3p, hsa-miR-105-5p, hsa-miR-100-5p, hsa-miR-26a-1-3p, hsa-miR-144-3p, hsa-miR-4675, hsa-miR-4741, hsa-miR-22-3p, hsa-miR-365a-3p, hsa-miR-99a-5p, hsa-miR-200c-3p, hsa-miR-185-5p, hsa-miR-494-3p, hsa-miR-155-5p, hsa-miR-451a, hsa-miR-133b, hsa-miR-31-5p, hsa-miR-125a-5p, hsa-miR-196b-5p, hsa-miR-3191-5p

microRNA set: negative regulation of cell size
